microRNA set: chr22 37967563 37988853
Species: Homo sapiens
Database: miEAA, miRBase Cluster precursor

microRNAs (2):
hsa-mir-4534 hsa-mir-6820
